# Defective RFT1 causes RFT1-CDG (CDG-1n)

Organism: Homo sapiens
Source: Harmonizome dataset Reactome Pathways 2014
Set type: pathway

Genes (118):
ALG1, ALG10, ALG10B, ALG11, ALG12, ALG13, ALG14, ALG2, ALG3, ALG5, ALG6, ALG8, ALG9, B4GALT1, B4GALT2, B4GALT3, B4GALT4, B4GALT5, B4GALT6, CALR, CANX, CMAS, CTSA, DAD1, DDOST,
DHDDS, DOLK, DOLPP1, DPAGT1, DPM1, DPM2, DPM3, EDEM1, EDEM2, EDEM3, FUT8, GANAB, GFPT1, GFPT2, GLB1, GMPPA, GMPPB, GNE, GNPNAT1, LMAN1, MAGT1, MAN1A1, MAN1A2, MAN1B1, MAN1C1,
MAN2A1, MAN2A2, MANEA, MCFD2, MGAT1, MGAT2, MGAT3, MGAT4A, MGAT4B, MGAT4C, MGAT5, MLEC, MOGS, MPDU1, MPI, MVD, NANP, NANS, NEU1, NEU2, NEU3, NEU4, NPL, PDIA3, PGM3,
PMM1, PMM2, PREB, PRKCSH, RFT1, RPN1, RPN2, SAR1B, SEC13, SEC23A, SEC24A, SEC24B, SEC24C, SEC24D, SEC31A, SLC17A5, SLC35A1, SRD5A3, ST3GAL1, ST3GAL2, ST3GAL3, ST3GAL4, ST3GAL5, ST3GAL6, ST6GAL1,
ST6GAL2, ST6GALNAC1, ST6GALNAC2, ST6GALNAC3, ST6GALNAC4, ST6GALNAC5, ST6GALNAC6, ST8SIA1, ST8SIA2, ST8SIA3, ST8SIA4, ST8SIA5, ST8SIA6, STT3A, TUSC3, UAP1, UGGT1, UGGT2
